Organism: Drosophila melanogaster
Source: FlyEnrichr library GO Cellular Component 2018
Set type: genes annotated to a Gene Ontology cellular component

Genes (13):
Polr2J, Polr2C, Polr2L, Polr1H, Polr2I, Polr1F, Polr1D, Polr2F, Polr1C, Polr2G, Polr3K, Polr2E, PolrMT

Gene list: DNA-directed RNA polymerase complex (GO:0000428)
